# heparin proteoglycan metabolic process

Organism: Bos taurus
Source: Gene Ontology annotations
Aspect: biological process
Evidence codes: IEA electronic annotation

The chemical reactions and pathways involving heparin proteoglycans, which consist of a core protein linked to a heparin glycosaminoglycan. The heparin chain is composed of the repeating disaccharide unit beta-(1,4)-N-acetyl-D-glucosamine-alpha-(1,4)-hexuronic acid, the former being either sulfated or deacetylated on its amino group as well as sulfated on one of its hydroxyl groups, and the latter being e a mixture of sulfated and nonsulfated D-glucuronic and L-iduronic acids. Heparin is similar to heparan sulfate but it contains more N-sulfate and O-sulfate groups. Heparin proteoglycans are stored selectively in the secretory granules of mammalian mast cells.

Genes annotated directly (1):
- HPSE (heparanase): involved in, IEA

Further genes annotated to more specific terms (8):
NDST4, GLCE, ANGPT1, NDST2, IDUA, NDST3, NDST1, SLC10A7

Identifier: GO:0030202
Synonyms: heparin metabolism
Parent terms: is a proteoglycan metabolic process
Child terms with annotated genes: heparin proteoglycan biosynthetic process (7); heparin proteoglycan catabolic process (1)
